Organism: Homo sapiens
Source: miEAA, miRTarBase mature

microRNAs (12):
hsa-miR-1237-3p, hsa-miR-1248, hsa-miR-130b-5p, hsa-miR-3124-3p, hsa-miR-4753-3p, hsa-miR-4768-5p, hsa-miR-627-3p, hsa-miR-6809-3p, hsa-miR-6832-3p, hsa-miR-6833-3p, hsa-miR-6844, hsa-miR-6868-3p

microRNA set: TAL2
